Organism: Homo sapiens
Source: miEAA, miRTarBase mature

microRNAs (31):
- hsa-miR-6777-5p
- hsa-miR-4528
- hsa-miR-1343-5p
- hsa-miR-6081
- hsa-miR-26b-5p
- hsa-miR-4510
- hsa-miR-1301-3p
- hsa-miR-557
- hsa-miR-6130
- hsa-miR-6129
- hsa-miR-922
- hsa-miR-6787-5p
- hsa-miR-6133
- hsa-miR-663a
- hsa-miR-3680-3p
- hsa-miR-103a-3p
- hsa-miR-507
- hsa-miR-6889-5p
- hsa-miR-6127
- hsa-miR-450b-5p
- hsa-miR-6873-5p
- hsa-miR-4749-5p
- hsa-miR-6516-5p
- hsa-miR-4706
- hsa-miR-4468
- hsa-miR-5047
- hsa-miR-107
- hsa-miR-1908-5p
- hsa-miR-16-5p
- hsa-miR-939-5p
- hsa-miR-7156-3p

microRNA set: DUSP14
